Organism: Rattus norvegicus
Source: miEAA, GO Annotations indirect mature

microRNAs (14):
- rno-miR-124-3p
- rno-miR-133a-5p
- rno-miR-150-5p
- rno-miR-203a-3p
- rno-miR-206-3p
- rno-miR-208b-3p
- rno-miR-21-5p
- rno-miR-29a-3p
- rno-miR-29b-3p
- rno-miR-30c-1-3p
- rno-miR-384-5p
- rno-miR-433-3p
- rno-miR-494-3p
- rno-miR-99a-5p

microRNA set: positive regulation of endothelial cell migration (GO:0010595)
